# abnormal intestine physiology

Organism: Mus musculus
Source: Mouse Genome Informatics, Mammalian Phenotype annotations of single-gene genotypes

any functional anomaly of the digestive tube passing from the stomach to the anus

Genes whose perturbation gives this phenotype (50):
- Abcb4 (ATP-binding cassette, sub-family B member 4): Abcb4<tm1Bor>/Abcb4<tm1Bor> PMID:21292027
- Abcg2 (ATP binding cassette subfamily G member 2 (Junior blood group)): Abcg2<em1Omw>/Abcg2<em1Omw> PMID:32488095
- Ace2 (angiotensin converting enzyme 2): Ace2<em1Cya>/Y PMID:33097186
- Actg2 (actin, gamma 2, smooth muscle, enteric): Actg2<em1Yiwan>/Actg2<+> PMID:36264152
- Agr2 (anterior gradient 2): Agr2<tm1.1Lex>/Agr2<tm1.1Lex> PMID:23209296
- Akr1b8 (aldo-keto reductase family 1, member B8): Akr1b8<tm1Dgen>/Akr1b8<tm1Dgen> PMID:25538260
- Ap1m2 (adaptor protein complex AP-1, mu 2 subunit): Ap1m2<tm1.1Ohno>/Ap1m2<tm1.1Ohno> PMID:23684748
- Arv1 (ARV1 homolog, fatty acid homeostasis modulator): Arv1<tm1.2Geno>/Arv1<tm1.2Geno> PMID:29491146
- Bcl2l14 (BCL2 like 14): Bcl2l14<tm1.1Boui>/Bcl2l14<tm1.1Boui> PMID:31296963
- Bmal1 (basic helix-loop-helix ARNT like 1): Bmal1<em1Bwu>/Bmal1<em1Bwu> PMID:33055157
- Btbd8 (BTB domain containing 8): Btbd8<em1Lych>/Btbd8<em1Lych> PMID:38558797
- Cftr (CF transmembrane conductance regulator): Cftr<tm2Cam>/Cftr<tm2Cam> PMID:7545494; Cftr<tm1Hsc>/Cftr<tm1Hsc> PMID:11102538
- Cldn15 (claudin 15): Cldn15<tm1Sats>/Cldn15<tm1Sats> PMID:18242218
- Clmp (CXADR-like membrane protein): Clmp<tm1.1Fgr>/Clmp<tm1.1Fgr> PMID:29361518
- Dennd5b (DENN domain containing 5B): Dennd5b<em1Smgo>/Dennd5b<em1Smgo> PMID:30837651
- Ednrb (endothelin receptor type B): Ednrb<tm1Ywa>/Ednrb<tm1Ywa> PMID:24945437
- Elp1 (elongator complex protein 1): Elp1<tm1.2Id>/Elp1<tm1.2Id> PMID:22922231; Elp1<tm1.1Id>/Elp1<tm1.2Id> PMID:22922231
- Entpd7 (ectonucleoside triphosphate diphosphohydrolase 7): Entpd7<tm1Ktak>/Entpd7<tm1Ktak> PMID:23241884
- Entpd8 (ectonucleoside triphosphate diphosphohydrolase 8): Entpd8<tm1Ktak>/Entpd8<tm1Ktak> PMID:34548395
- Epcam (epithelial cell adhesion molecule): Epcam<tm1.2Hmd>/Epcam<tm1.2Hmd> PMID:22819673; Epcam<Gt(RST412)Byg>/Epcam<Gt(RST412)Byg> PMID:23209569; Epcam<tm1.2Msiv>/Epcam<tm1.2Msiv> PMID:24337010
- F2r (coagulation factor II thrombin receptor): F2r<tm1Pago>/F2r<tm1Pago> PMID:15345469
- Ffar2 (free fatty acid receptor 2): Ffar2<tm1Fmgb>/Ffar2<tm1Fmgb> PMID:22190648
- Ffar3 (free fatty acid receptor 3): Ffar3<tm1Fmgb>/Ffar3<tm1Fmgb> PMID:22190648
- Glp2r (glucagon-like peptide 2 receptor): Glp2r<tm1Ddr>/Glp2r<tm1Ddr> PMID:22253424
- Ier3 (immediate early response 3): Ier3<tm1Mxw>/Ier3<tm1Mxw> PMID:22550081
- Il10 (interleukin 10): Il10<tm1Cgn>/Il10<tm1Cgn> PMID:10579119
- Kcne3 (potassium voltage-gated channel, Isk-related subfamily, gene 3): Kcne3<tm1.1Tjj>/Kcne3<tm1.1Tjj> PMID:20051516
- Lgals2 (lectin, galactose-binding, soluble 2): Lgals2<tm1.1Cfg>/Lgals2<tm1.1Cfg> PMID:23118208
- Lgr4 (leucine-rich repeat-containing G protein-coupled receptor 4): Lgr4<tm1.1(cre/ERT2)Npa>/Lgr4<tm1.1(cre/ERT2)Npa> PMID:24680895
- Lncucc1: Lncucc1<em1Bwu>/Lncucc1<em1Bwu> PMID:33055157
- Mir10b (microRNA 10b): Mir10b<em1Rosay>/Mir10b<em1Rosay> PMID:37723933
- Muc2 (mucin 2): Muc2<tm1Avel>/Muc2<tm1Avel> PMID:24945909; Muc2<wnn>/Muc2<wnn> PMID:18318598
- Nlrp6 (NLR family, pyrin domain containing 6): Nlrp6<tm1Macha>/Nlrp6<tm1Macha> PMID:21593405
- Npr2 (natriuretic peptide receptor 2): Npr2<slw>/Npr2<slw> PMID:20616347
- Pigr (polymeric immunoglobulin receptor): Pigr<tm1Fejo>/Pigr<tm1Fejo> PMID:10510081
- Plet1 (placenta expressed transcript 1): Plet1<em1Yhh>/Plet1<em1Yhh> PMID:29070673
- Pls1 (plastin 1 (I-isoform)): Pls1<tm1Fri>/Pls1<tm1Fri> PMID:19321664
- Plvap (plasmalemma vesicle associated protein): Plvap<tm1.2Rvst>/Plvap<tm1.2Rvst> PMID:23237953
- Rbks (ribokinase): Rbks<tm1d(EUCOMM)Wtsi>/Rbks<tm1d(EUCOMM)Wtsi> PMID:27194947
- Reg3g (regenerating islet-derived 3 gamma): Reg3g<tm1.1Lvh>/Reg3g<tm1.1Lvh> PMID:21998396
- Rnf186 (ring finger protein 186): Rnf186<tm1Ktak>/Rnf186<tm1Ktak> PMID:27381925; Rnf186<em1Ktak>/Rnf186<em1Ktak> PMID:27381925
- Rnf20 (ring finger protein 20): Rnf20<Gt(RRJ249)Byg>/Rnf20<+> PMID:26854224
- Slc12a2 (solute carrier family 12, member 2): Slc12a2<em1Dlp>/Slc12a2<+> PMID:31655271; Slc12a2<em1Dlp>/Slc12a2<em1Dlp> PMID:31655271
- Slc34a2 (solute carrier family 34 (sodium phosphate), member 2): Slc34a2<tm1Sega>/Slc34a2<+> PMID:21816756
- Slc4a4 (solute carrier family 4 (anion exchanger), member 4): Slc4a4<tm1.1Slin>/Slc4a4<tm1.1Slin> PMID:21228764
- Slc5a1 (solute carrier family 5 (sodium/glucose cotransporter), member 1): Slc5a1<tm1.1Koep>/Slc5a1<tm1.1Koep> PMID:22124465
- Slc6a19 (solute carrier family 6 (neurotransmitter transporter), member 19): Slc6a19<tm1Dgen>/Slc6a19<tm1Dgen> PMID:21636576; Slc6a19<tm1Dgen>/Slc6a19<+> PMID:21636576
- Tnf (tumor necrosis factor): Tnf<tm2Gkl>/Tnf<+> PMID:23977107
- Ttll3 (tubulin tyrosine ligase-like family, member 3): Ttll3<tm1a(EUCOMM)Wtsi>/Ttll3<tm1a(EUCOMM)Wtsi> PMID:25180231
- Zic2 (zinc finger protein of the cerebellum 2): Zic2<m1Nisw>/Zic2<m1Nisw> PMID:23413832

Further genes annotated to more specific terms (250):
Abcb1a, Abcc4, Adam17, Adamdec1, Adamts18, Ahr, Aida, Anxa1, Apc, Apoa4, Aqp3, Arhgap17, Atg16l1, Atp5if1, AW112010, B3gnt6, Bpi, Btk, Btnl2, Camk2g, Cbfa2t2, Ccl2, Ccl28, Ccl3, Ccr1,
Ccr2, Ccr5, Cd209b, Cdh1, Cdh17, Cdhr5, Cebpe, Clcnka, Clock, Col3a1, Crlf2, Ct55, Ctnnb1, Cuedc2, Cyba, Cyld, Dcc, Dmbt1, Dnajc27, Dnajc3, Dsg2, Ebi3, Efs, Enpp3, Ereg,
Ern2, Esr2, Fads1, Fam3d, Fem1a, Fermt1, Fhip2b, Fndc4, Foxp3, Fpr2, Gatm, Gcnt3, Gfus, Gimap5, Gm16685, Gnai2, Gpa33, Gpr15, Gpr35, Guca2a, Habp4, Hgfac, Hoxa11os, Hprt1, Icam1,
Ighg2c, Il10ra, Il10rb, Il13, Il17a, Il17b, Il17f, Il17rb, Il17re, Il18, Il19, Il1rl2, Il2, Il22, Il22ra2, Il23a, Il23r, Il25, Il2ra, Il2rg, Il33, Il36g, Il4, Il6, Il6st,
Inava, Inpp5d, Insr, Itgb4, Itgb7, Jak3, Klf5, Lepr, Lgals3, Lgr5, Lig4, Lpo, Lrba, Ltb, Ltbp4, Lypd8, Mad2l2, Man2c1, Map3k8, Mbtps1, Mep1a, Mex3a, Mir139, Mir155, Mir497,
Mir511, Mirc32, Misp, Mmp7, Mmp9, mpc253H, Mst1, Muc13, Muc4, Myc, Myd88, Myo1d, Naipc, Ncapd2, Ndst4, Nedd4l, Nek8, Nfe2l2, Nfil3, Nfkb1, Nfkbid, Nlrp12, Nlrp3, Nod2, Nos2,
Nos3, Nr5a2, Nrip1, Oca2, Olfm4, Pglyrp1, Pglyrp2, Pglyrp3, Pglyrp4, Pik3cd, Pip, Pip4k2c, Plg, Prap1, Prkcd, Prkdc, Ptgs1, Ptgs2, Pycard, Rag1, Rag2, Raph1, Rasa1, Rasgrp4, Rc3h1,
Relb, Retnla, Retnlb, Rigi, Rnase4, Rorc, Runx3, Sav1, Scgn, Scnn1g, Sigirr, Sirt6, Slc15a4, Slc22a4, Slc24a3, Slc26a4, Slc44a4, Slc5a2, Slc6a4, Slc9a8, Smad3, Smcr8, Smtn, Socs1, Spdef,
Spink7, St6galnac1, Sting1, Stx2, Tbx21, Tcf7l2, Tcra, Tcrb, Terc, Tert, Tff3, Tg, Tgfb1, Tgfb2, Tgfb3, Thra, Ticam1, Tigar, Tktl1, Tlr2, Tlr4, Tlr5, Tlr9, Tmem258, Tmpo,
Tnfaip3, Tnfaip8, Tnfaip8l1, Tnfaip8l2, Tnfrsf14, Tnip1, Tpsg1, Trim31, Trim58, Trp53, Trp53inp1, Trpv5, Tslp, Tvp23b, Vdr, Vipr1, Vsig4, Was, Wdr41, Wipf1, Wwtr1, Yap1, Yipf6, Zfp148, Zranb1

Identifier: MP:0010155
Parent terms: is a abnormal digestive system physiology
Child terms with annotated genes: intestinal inflammation (195); abnormal intestine regeneration (5); abnormal susceptibility to induced colitis (167); abnormal intestinal epithelium physiology (78); abnormal intestine apoptosis (26)
